Organism: Homo sapiens
Source: Enrichr library Rummagene kinases
Set type: gene sets mined from supplementary tables of open-access papers
Resource: https://rummagene.com/

Genes (61):
- ACTB (actin beta)
- ADAM17 (ADAM metallopeptidase domain 17)
- AGT (angiotensinogen)
- AGTR1 (angiotensin II receptor type 1)
- AGTR2 (angiotensin II receptor type 2)
- APLP1 (amyloid beta precursor like protein 1)
- BDKRB1 (bradykinin receptor B1)
- BDKRB2 (bradykinin receptor B2)
- BIRC8 (baculoviral IAP repeat containing 8)
- CASP1 (caspase 1)
- CAV1 (caveolin 1)
- CBFB (core-binding factor subunit beta)
- CDC37 (cell division cycle 37, HSP90 cochaperone)
- CLU (clusterin)
- CNR1 (cannabinoid receptor 1)
- CSNK2A1 (casein kinase 2 alpha 1)
- CSNK2A3 (casein kinase 2 alpha 3)
- DDB1 (damage specific DNA binding protein 1)
- FOS (Fos proto-oncogene, AP-1 transcription factor subunit)
- GFAP (glial fibrillary acidic protein)
- GNA13 (G protein subunit alpha 13)
- GNB1 (G protein subunit beta 1)
- GNG2 (G protein subunit gamma 2)
- GSK3B (glycogen synthase kinase 3 beta)
- GSN (gelsolin)
- HMGB1 (high mobility group box 1)
- HRH4 (histamine receptor H4)
- HSPA4 (heat shock protein family A (Hsp70) member 4)
- HSPD1 (heat shock protein family D (Hsp60) member 1)
- ITGB5 (integrin subunit beta 5)
- LPAR1 (lysophosphatidic acid receptor 1)
- LPAR3 (lysophosphatidic acid receptor 3)
- MAPK1 (mitogen-activated protein kinase 1)
- MAPK3 (mitogen-activated protein kinase 3)
- MAPK8 (mitogen-activated protein kinase 8)
- MCHR1 (melanin concentrating hormone receptor 1)
- MYH9 (myosin heavy chain 9)
- NAE1 (NEDD8 activating enzyme E1 subunit 1)
- NMU (neuromedin U)
- NMUR1 (neuromedin U receptor 1)
- NMUR2 (neuromedin U receptor 2)
- NOTCH1 (notch receptor 1)
- NPSR1 (neuropeptide S receptor 1)
- OPRK1 (opioid receptor kappa 1)
- PIN1 (peptidylprolyl cis/trans isomerase, NIMA-interacting 1)
- PLCB1 (phospholipase C beta 1)
- PLCB2 (phospholipase C beta 2)
- PMCH (pro-melanin concentrating hormone)
- PMCHL1 (pro-melanin concentrating hormone like 1 (pseudogene))
- PMCHL2 (pro-melanin concentrating hormone like 2 (pseudogene))
- PRKN (parkin RBR E3 ubiquitin protein ligase)
- PSEN1 (presenilin 1)
- RCN2 (reticulocalbin 2)
- SET (SET nuclear proto-oncogene)
- SETSIP (SET like protein)
- SHC1 (SHC adaptor protein 1)
- TGM2 (transglutaminase 2)
- TNF (tumor necrosis factor)
- TUBB (tubulin beta class I)
- UNG (uracil DNA glycosylase)
- XIAP (X-linked inhibitor of apoptosis)

Gene set: PMC4384327-12859 2014 432 MOESM5 ESM.pdf-1-ABL1 ABL1
Study: PMC4384327
